DICHLOROBENZYL ALCOHOL
Homo sapiens, DGIdb

Targets (10):
- SCN4A (sodium voltage-gated channel alpha subunit 4): blocker; ChEMBL
- SCN10A (sodium voltage-gated channel alpha subunit 10): blocker; ChEMBL
- SCN1A (sodium voltage-gated channel alpha subunit 1): blocker; ChEMBL
- SCN3A (sodium voltage-gated channel alpha subunit 3): blocker; ChEMBL
- SCN2A (sodium voltage-gated channel alpha subunit 2): blocker; ChEMBL
- SCN5A (sodium voltage-gated channel alpha subunit 5): blocker; ChEMBL
- SCN9A (sodium voltage-gated channel alpha subunit 9): blocker; ChEMBL
- SCN11A (sodium voltage-gated channel alpha subunit 11): blocker; ChEMBL
- SCN7A (sodium voltage-gated channel alpha subunit 7): blocker; ChEMBL
- SCN8A (sodium voltage-gated channel alpha subunit 8): blocker; ChEMBL
